Transcription factor: ZBTB25 (zinc finger and BTB domain containing 25)
Species: Homo sapiens
Database: ChEA3 tissue library, skin
Content: genes co-expressed with the factor in samples of this tissue

Co-expressed genes (300):
FAM221A, RPS6KA5, SSTR2, ZFP14, ZNF891, LRIG2, ZNF506, SAG, ZBTB8B, CA5A, ZNF431, TOGARAM2, MCF2L2, RP11-307A17.2, EYS, SLC35E3, CEP43, ZNF26, RP5-1000K24.2, GABPB2, EXOSC6, KIR3DX1, ZNF793, ABHD18, PSMG4,
DMAC2L, SLC25A16, C4orf36, ZNF774, SPATA6L, C5AR2, ZNF556, RNF125, NPFFR1, NUGGC, ZNF383, KLHL33, MGAT4C, ZNF665, SCAI, SLC71A3P, GLB1L3, GLIPR1L2, AP4S1, CDKL5, KCNMB1, CHST12, FAM153B, PIAS2, MPLKIP,
ACBD7, LINC02898, ZNF844, LRRC74B, ZNF548, ZNF677, CARD8, KLRD1, SLC60A2, HYCC2, NEK5, NKAP, ZNF101, PCDHA4, ADH4, SLC35A3, ZNF713, ZNF382, FCAR, CFAP92, TMEM116, AC073065.3, LINC02210, NIBAN3, MORN3,
ZNF527, ZNF829, L2HGDH, ODF2L, LRRC57, CYSLTR1, C2orf92, CHRNA7, GALR1, XKR9, RAB2B, RCOR3, ETFBKMT, HDIP1, ZC3H8, PLEKHD1, ZNF224, SMIM14, TMC2, TRIM73, ADAMTSL3, ORC4, MBD5, RP11-153M7.3, KLB,
HCAR1, TCAF2, UVSSA, RIMS2, ASB3, PPP5D1P, RP11-44F14.1, HTRA4, WDPCP, CRX, HACE1, PGM5P2, PKD1L2, YAF2, UNC13C, KPNA5, ZNF345, LYRM7, MANSC1, LDHAL6CP, AKAP5, TSLIG3C, HNRNPA1P54, RP11-286N22.8, ZNF154,
SNIP1, SCAND2P, ZNG1F, EIF4E, ZDHHC15, CFAP54, KCNV1, TLCD2, OLA1P3, OPHN1, TCF23, NCMAP, CDC42SE2, KMT2E, SPN, GSG1, ATF7IP2, TM2D3, PARP15, C2orf81, FAM227A, WDR31, ZKSCAN3, AK7, CTCFL,
CCDC30, SLFN12L, CCDC122, ZNF273, PTGES3L, RPAP2, GPALPP1, CNKSR3, FRRS1L, RP11-15G8.1, XKR4, COL28A1, N4BP2L2, CFAP69, FRK, HERC2P8, PCDHB16, ZNG1E, USP32P1, SULT1B1, FAM228B, SLC25A30, L3MBTL4, ZNF726, TPH2,
KIF6, HERC2P5, ASTN2, TMEM213, CATSPERG, CCL28, ZBTB8A, ZNF554, HELB, ZNF766, CA13, ZBTB43, MTHFD2L, PRR19, SLC9A4, TM2D1, CFAP68, ZNF674, ATP9B, TMEM212, USP8, MIPOL1, RAB21, RP11-504P24.3, RP11-455G16.1,
CRPPA, FSIP2, ZC2HC1A, CNOT2, NXNL2, RGR, ARID1B, RP11-169L17.3, MYB, NOPCHAP1, MOBP, CNTNAP3B, ZNF599, POU5F2, TMEM236, SH3BP2, C12orf76, CHST6, EFCAB3, OR51E2, FAM153A, INTU, PDE6A, SPIB, CYP3A5,
CYP1A2, ALG13, SFT2D2, HNRNPH1, SRGAP2C, PTGR2, PTCHD1, SPAG16, ZC3H12D, ZNF320, BTNL9, HAMP, TRA2A, RABGAP1L, MPIG6B, F2RL3, A1BG, TFDP2, SRRM1, RASGRP3, GEMIN6, TMEM106B, SCD5, CTC-281F24.3, HTN1,
KLRK1, TNFRSF13C, FTO, STARD8, MYLK4, ART4, EFHC1, ATAD2B, RORB, ZNF169, EFCAB11, GPR137C, CDC20B, SFXN2, ZNF70, SIAH1, USHBP1, FAM204A, MYLK3, PCMTD1, LY9, RFFL, ARID4B, STK31, ABO,
ZNF264, TPH1, ATP6V0A2, CH507-9B2.9, ZNF785, TFAP2C, SHPRH, ARPIN, ZNF550, MEFV, MTFMT, ZNF37BP, CTRC, CLNK, CACNG8, STRC, ACKR2, SGSM1, TMEM182, PDZD7, CLN5, NEDD4, SCIMP, RGSL1, CACNB2
